PPP1CA
Homo sapiens, Harmonizome dataset Hub Proteins Protein-Protein Interactions

protein phosphatase 1, catalytic subunit, alpha isozyme. The protein encoded by this gene is one of the three catalytic subunits of protein phosphatase 1 (PP1). PP1 is a serine/threonine specific protein phosphatase known to be involved in the regulation of a variety of cellular processes, such as cell division, glycogen metabolism, muscle contractility, protein synthesis, and HIV-1 viral transcription. Increased PP1 activity has been observed in the end stage of heart failure. Studies in both human and mice suggest that PP1 is an important regulator of cardiac function. Mouse studies also suggest that PP1 functions as a suppressor of learning and memory. Three alternatively spliced transcript variants encoding different isoforms have been found for this gene. [provided by RefSeq, Jul 2008] (NCBI Entrez Gene Database, 5499)

Link: http://www.ncbi.nlm.nih.gov/gene/5499
Set type: hub protein
Association: protein-hub protein associations from aggregated protein-protein interaction data
Measurement: association by data aggregation

Genes (172):
YWHAB, SNCA, PPP1CA, CDK5, AURKA, TUSC3, ROCK1, CAMK2G, PPP1R26, CDKN2A, SF3A2, ATM, BAD, SMARCB1, HCFC1, TSC1, MYL11, NOC2L, CDK2, CAMK2B, CALML3, AURKB, NEFL, MAP3K3, KNL1,
HSPA8, TNF, CCDC6, TOR1AIP1, IKBKB, EED, PHACTR1, RPAP3, GYS1, CALM1, MAPK3, KCNQ1, TGFBR2, HDAC1, EIF2S1, SPRED1, CHUK, RBL1, CUEDC2, PPP1R37, PPP1R15A, ROCK2, MPHOSPH10, MYL12B, TGFBR1,
CSRNP2, PPP1R12B, CAV1, STAU1, AMELX, RUVBL2, PAFAH1B1, PPP1R7, APAF1, BCL2L1, ZFYVE9, MYL5, ACTA1, GSK3B, CCND3, PPP1R13L, CFL1, KIF13A, MAPK1, TP53BP2, MYL2, ID2, MYC, CALM2, CCDC181,
PPP2CA, PHACTR4, DCX, LMTK2, KIF18A, RRP1B, GYS2, BCL2L2, RYR3, SYTL2, PPP1R2, MAX, PTEN, CDC5L, ATR, PHKG1, BCL2, SLC2A4, PCDH7, NOM1, CDK1, HEYL, AKAP11, CAMK2D, SKP1,
PPP1R10, MYO16, MYL10, PPP1R15B, CALM3, AXIN1, BTBD10, CAD, CDH1, AKAP9, EIF2AK2, HSPA4, ZFYVE16, MST1R, MYL9, EIF4EBP1, MYL7, PPP1R3A, CASP3, NEK2, CALML6, PPP1R2C, ESR1, AKT1, PHACTR3,
PHKA1, PPP1R18, TPRN, FXYD1, CREB1, AMY2A, CDK5R1, AKAP1, BAX, STAM, PPP1R9A, TP53, VDR, CALML5, YLPM1, PPP1R3D, CUL1, CAMK2A, MAPT, PHKG2, CDK4, CDC34, PHKA2, PPP1R11, NCOR1,
RPAP2, PLCL2, PPP1R8, PPP1R9B, PPP1R1B, PHKB, PCNA, BRCA1, SFPQ, PRKCD, MYL12A, NEFM, MKI67, PPP1R13B, PPP1R3B, H2AX, PPP1R1A, PFKM, RB1, SASS6, RYR2, KANK1
